MCF-7
Homo sapiens, Enrichr library DepMap WG CRISPR Screens Sanger CellLines 2019

Set type: genes whose CRISPR knockout reduces the fitness of a cancer cell line
Resource: https://depmap.org/

Genes (184):
ADH5, AK9, ANKRD49, AP1S2, APOBEC4, ARHGAP11A, ASH2L, ATP5F1B, ATP5MF, ATP5PF, BAP1, BCAS1, BIRC2, BLTP3B, BTAF1, C18orf32, CAD, CCDC152, CCDC82, CCNB1, CCNC, CDCA3, CDK4, CENATAC, CEP15,
CIMAP3, CKS2, CNOT1, CORO6, CTPS1, CYCS, DCLRE1B, DDX28, DDX3X, DEFB103B, DEFB129, DHODH, DHPS, DMAC2, DNAJC11, DNAJC9, ERGIC2, ESR1, FDPS, FNTB, FOXA1, FPGS, GABPB1, GATA3, GTF2H3,
GYPE, HNRNPA1, HSD3B1, HSPD1, IFNA21, IL18, IMPDH2, INTS10, IQCB1, IREB2, ISY1-RAB43, KDELR3, KMT2C, KRT8, LDB1, LENG1, LIAS, LRPPRC, LRRC37A3, LSMEM1, MCTS1, MDM4, MED12, MICOS10, MRPL1,
MRPL28, MRPL32, MRPL37, MRPL38, MRPL41, MRPL43, MRPL45, MRPL46, MRPL48, MRPL50, MRPL57, MRPS11, MRPS26, MRPS27, MRPS31, MRPS34, MRPS5, MRPS6, MTIF2, NAMPT, NARS2, NDUFA1, NDUFA11, NDUFA6, NDUFAB1,
NDUFAF1, NDUFB10, NDUFB4, NDUFB7, NDUFS3, NDUFS5, NELFA, NOTCH2NLA, NRAS, NT5C3A, NTNG1, NXF2, NXF3, OLFML3, PAGE5, PAICS, PARD6B, PCDHA8, PHGR1, PIGY, PIK3CA, PIK3CB, PLAC9, POLR3G, PPAT,
PPIL1, PPP2CA, PPP2R3C, PTPN22, RFK, RICTOR, RMND1, ROMO1, RPUSD4, RRAGC, RTN4IP1, SAMD4B, SCAP, SDHB, SDHD, SEL1L, SERP1, SKAP2, SKIC2, SLC25A38, SLC31A1, SLC6A17, SNX13, SOD2, SRSF6,
SUMO2, SUPT4H1, TAAR1, TCEAL7, TEFM, TFAM, TFB1M, TIMMDC1, TMEM225, TMEM230, TMEM242, TMEM243, TOMM20, TSHB, TUBE1, TUFM, TYMS, UBA6, UBE2N, UMPS, UQCRB, UQCRC1, USP36, VARS2, VEZF1,
WDR48, WDR55, WDR74, XCL1, YES1, ZNF2, ZNF285, ZNF705D, ZNF844
